GO term: meprin A complex
Species: Canis lupus familiaris
Database: Gene Ontology annotations
Description: A protein complex that is located in the cell membrane, and is involved in the metabolism of peptides, including neuropeptides. The complex has metalloendopeptidase activity that catalyzes the hydrolysis of protein and peptide substrates, preferentially on carboxyl side of hydrophobic residues.
Identifier: GO:0017090
Synonyms: PABA peptide hydrolase complex
Parent terms: is a membrane protein complex
Aspect: cellular component
Evidence codes: IEA electronic annotation

Genes annotated directly (1):
- MEP1B (meprin A subunit beta): part of, IEA
